COATED VESICLE MEMBRANE
Homo sapiens, Enrichr library COMPARTMENTS Curated 2025

Set type: proteins located in a subcellular compartment
Resource: https://compartments.jensenlab.org/Search

Genes (162):
COPG1, IL7R, CLTA, VAMP4, RORA, TMED10, HLA-G, ADRB2, COPG2, HLA-E, SLC18A2, SAR1A, TMED3, HLA-A, VAMP2, GRIA1, TARP, EPN2, AREG, VTI1B, CD207, SH3GL2, APOB, TYRP1, AP1G2,
PDCD6, KLHL12, AP2A2, TF, SYT9, FZD2, RAB3A, SEC13, SLC18A3, MYCBPAP, AP4B1, DAB2, EREG, AP2S1, SEC16B, FCGR1A, B2M, NLRP3, EPN1, SLC18A1, VAMP7, SLC2A8, WNT5A, MCFD2, COPB1,
HIP1, FZD4, LDLRAP1, AP1M1, CD4, VAMP8, HLA-F, CD74, LMAN1, LDLR, DENND1A, HLA-DRB5, CHRM2, HLA-C, SGIP1, FZD5, STON2, HLA-DPA1, AP1S3, HLA-DRB3, USO1, EGFR, ARCN1, STX5, TEPSIN,
SEC23B, COPZ1, AP1S2, GAD1, SEC24A, LRP2, CLTB, EGF, SAR1B, KIAA0319, SLC32A1, APOE, SEC31A, SCYL1, EPGN, AP2M1, COPE, GOSR2, SYT1, EPN3, SYNRG, PEF1, HLA-B, SLC17A7, HLA-DQA1,
HSPA8, CFTR, DIPK2A, HBEGF, SEC31B, AP1M2, SEC16A, RASSF9, COPB2, RAB5A, CD3D, CNIH1, TMED7, HLA-DQA2, FOLR2, CLTC, VMA12, HLA-DRA, M6PR, RAB35, HLA-DQB2, CD9, SEC23A, CIDEB, AP2A1,
NCALD, BTC, HLA-DRB1, AVPR2, AP1G1, ENTHD1, STON1, VTI1A, IGF2R, AP1S1, CNIH3, AFTPH, SEC24C, SEC24B, HIP1R, NECAP1, CLBA1, AP2B1, GAD2, COPZ2, COPA, TMED2, CNIH2, AP1B1, SLC30A5,
SYT2, CLINT1, SEC22B, VAMP3, DNAJC5, CD59, SCARB2, SEC24D, NECAP2, TGOLN2, TFRC, TGFA
